# hepatopancreas

Organism: Homo sapiens
Source: Harmonizome dataset TISSUES Text-mining Tissue Protein Expression Evidence Scores
Set type: tissue
Association: protein-tissue associations from automated text-mining of biomedical literature
Measurement: association by text-mining

Digestive gland of crustaceans with functions approximately analogous to liver and pancreas of vertebrates - enzyme secretion, food absorption and storage. (BRENDA Tissue and Enzyme Source Ontology, BTO_0000597)

Genes (200):
SPG7, GSTA2, GSTA1, GSTA3, GSTA4, CAT, SOD2, DTX1, GPX1, GPX5, GPX4, GSR, CTSL, CYLD, KIFC1, HPGDS, ADSL, LYZ, HSPA4, HSP90AA1, PKLR, G6PD, ASTL, TMEM132D, PKM,
MGAM, MPHOSPH6, PRDX4, DNAH8, C21orf91, FTH1, FAM168A, ALPG, ALPL, ALPP, CLPS, PYGB, PYGL, FTL, PYGM, HSPA12A, DAO, MANBA, FCN3, IDH2, LITAF, SELENOM, DTX3, CPAMD8, ANKRD42,
TXN, ECSIT, DECR1, WFDC5, FCN2, RAX2, CTRL, XDH, RPL24, AGPAT4, MTSS1, WFDC12, RPL26, ACP3, GPSM2, TGM1, FUCA1, PGLYRP1, MDH1, RACK1, TPT1, FABP9, PPIG, HSPA8, IFRD1,
MPI, ITGA2, TSPAN3, MDH2, G6PC1, PPIF, ETFB, CTSS, RAN, SNRPA, LMAN2, DDO, ST8SIA2, CCS, RPL8, FBP1, TMBIM6, GPD1L, LGTN, DYNC1LI1, GSTM2, CST4, NLRP4, DNAJC5, CPA6,
ILF2, SERPINB1, BCHE, ATE1, CTSD, USP9X, BHMT, FUCA2, RPS8, ALDH6A1, RPN1, MIF, RPS9, CP, GPX3, HK1, GSS, CLEC3A, UBP1, POR, MGST3, CCNK, PFKM, TGM6, REL,
GABARAP, CPB1, CLEC2B, DDX21, CLEC10A, EIF4EBP2, ACHE, GOT2, ADA, CTSH, GLUL, LAP3, PFKP, ABCG4, PLBD2, LYPLA1, C3, CSN1S1, AADACL3, GAPDH, RACGAP1, EIF2S1, GPX2, RPS2, CTSB,
THBS3, CRIP1, CALM2, CALM3, CALM1, HOMER2, TPM1, WRAP73, INS, HABP2, CYP2B6, DMRT1, PANX1, YME1L1, GPAM, OGFR, NR1H4, ASS1, NPS, CHN2, HSPA5, ATP5F1B, ACTB, LGALS7, OGDH,
C1S, RPL5, TEAD2, ACTG1, CAMK2B, GM2A, SIGIRR, PLA2G1B, PRMT2, CALR, TYR, CTSC, PFN4, ADGRL1, SLC45A2, FOXL2, BLVRB, SELENOW, ACOT13, EEF1A1, RNASE1, ANK1, MYD88, PNLIP, GDF11
